Organism: Mus musculus
Source: Gene Ontology annotations
Aspect: cellular component
Evidence codes: IDA direct assay

Genes annotated directly (1):
- Mapk8ip1 (mitogen-activated protein kinase 8 interacting protein 1): located in, IDA (part of hippocampus) PMID:10712642

GO term: dentate gyrus mossy fiber
Hippocampal mossy fiber produced by dentate gyrus granule cells.
Identifier: GO:0044302
Synonyms: dentate gyrus mossy fibre
Parent terms: is a hippocampal mossy fiber
